# 1-phosphatidylinositol-5-phosphate 4-kinase activity (GO:0016309)

Organism: Homo sapiens
Source: miEAA, GO Annotations indirect mature

microRNAs (100):
- hsa-miR-101-3p
- hsa-miR-101-5p
- hsa-miR-106b-5p
- hsa-miR-1185-5p
- hsa-miR-1207-5p
- hsa-miR-122-5p
- hsa-miR-1238-5p
- hsa-miR-125b-5p
- hsa-miR-1267
- hsa-miR-1324
- hsa-miR-142-5p
- hsa-miR-16-5p
- hsa-miR-17-5p
- hsa-miR-186-5p
- hsa-miR-188-3p
- hsa-miR-192-5p
- hsa-miR-193b-3p
- hsa-miR-20a-5p
- hsa-miR-20b-3p
- hsa-miR-20b-5p
- hsa-miR-215-5p
- hsa-miR-218-5p
- hsa-miR-219a-1-3p
- hsa-miR-30b-5p
- hsa-miR-3120-3p
- hsa-miR-3137
- hsa-miR-3174
- hsa-miR-3190-3p
- hsa-miR-320a-3p
- hsa-miR-340-5p
- hsa-miR-361-5p
- hsa-miR-3617-3p
- hsa-miR-3659
- hsa-miR-367-5p
- hsa-miR-3679-5p
- hsa-miR-374a-3p
- hsa-miR-425-5p
- hsa-miR-4270
- hsa-miR-4441
- hsa-miR-4443
- hsa-miR-4445-3p
- hsa-miR-451b
- hsa-miR-4525
- hsa-miR-4534
- hsa-miR-4658
- hsa-miR-4667-3p
- hsa-miR-4668-3p
- hsa-miR-4668-5p
- hsa-miR-4683
- hsa-miR-4684-3p
- hsa-miR-4716-3p
- hsa-miR-4731-3p
- hsa-miR-4758-5p
- hsa-miR-4763-3p
- hsa-miR-4796-3p
- hsa-miR-4801
- hsa-miR-4802-5p
- hsa-miR-5000-5p
- hsa-miR-500a-5p
- hsa-miR-501-5p
- hsa-miR-5010-5p
- hsa-miR-5193
- hsa-miR-519d-3p
- hsa-miR-526b-5p
- hsa-miR-545-3p
- hsa-miR-548al
- hsa-miR-548at-5p
- hsa-miR-548az-5p
- hsa-miR-548c-3p
- hsa-miR-548t-5p
- hsa-miR-5590-3p
- hsa-miR-5590-5p
- hsa-miR-561-3p
- hsa-miR-5687
- hsa-miR-5690
- hsa-miR-5701
- hsa-miR-571
- hsa-miR-574-5p
- hsa-miR-6079
- hsa-miR-6515-3p
- hsa-miR-6515-5p
- hsa-miR-671-5p
- hsa-miR-6729-3p
- hsa-miR-6754-5p
- hsa-miR-6760-5p
- hsa-miR-6790-5p
- hsa-miR-6794-5p
- hsa-miR-6828-5p
- hsa-miR-6881-3p
- hsa-miR-6887-3p
- hsa-miR-6894-5p
- hsa-miR-7109-3p
- hsa-miR-7154-3p
- hsa-miR-765
- hsa-miR-766-5p
- hsa-miR-8082
- hsa-miR-877-3p
- hsa-miR-921
- hsa-miR-93-5p
- hsa-miR-99b-5p
